Gene set: Death, Sudden
Species: Homo sapiens
Database: Harmonizome dataset CTD Gene-Disease Associations
Link: http://ctdbase.org/detail.go?type=disease&acc=MESH:D003645
Set type: disease
Association: gene-disease associations by manual literature curation
Measurement: association by literature curation

Genes (82):
- ACE (angiotensin I converting enzyme)
- AGT (angiotensinogen)
- REN (renin)
- TNF (tumor necrosis factor)
- CASP3 (caspase 3)
- MAPK1 (mitogen-activated protein kinase 1)
- CYP3A4 (cytochrome P450 family 3 subfamily A member 4)
- FOS (Fos proto-oncogene, AP-1 transcription factor subunit)
- MAPK3 (mitogen-activated protein kinase 3)
- NFKB1 (nuclear factor kappa B subunit 1)
- SLC22A2 (solute carrier family 22 member 2)
- RELA (RELA proto-oncogene, NF-kB subunit)
- IL1B (interleukin 1 beta)
- CYP2E1 (cytochrome P450 family 2 subfamily E member 1)
- CAT (catalase)
- IL6 (interleukin 6)
- GSK3B (glycogen synthase kinase 3 beta)
- ABCC3 (ATP binding cassette subfamily C member 3)
- NR3C1 (nuclear receptor subfamily 3 group C member 1)
- ADRB1 (adrenoceptor beta 1)
- JUN (Jun proto-oncogene, AP-1 transcription factor subunit)
- KCNH2 (potassium voltage-gated channel subfamily H member 2)
- SOD2 (superoxide dismutase 2)
- ABCB1 (ATP binding cassette subfamily B member 1)
- CAMK2A (calcium/calmodulin dependent protein kinase II alpha)
- NOS2 (nitric oxide synthase 2)
- DRD2 (dopamine receptor D2)
- MPO (myeloperoxidase)
- MAPK14 (mitogen-activated protein kinase 14)
- DDIT3 (DNA damage inducible transcript 3)
- CYP2C9 (cytochrome P450 family 2 subfamily C member 9)
- GFAP (glial fibrillary acidic protein)
- TNFRSF1A (TNF receptor superfamily member 1A)
- BCL2 (BCL2 apoptosis regulator)
- VEGFA (vascular endothelial growth factor A)
- PRKCE (protein kinase C epsilon)
- SOD1 (superoxide dismutase 1)
- BAX (BCL2 associated X, apoptosis regulator)
- ASNS (asparagine synthetase (glutamine-hydrolyzing))
- IFNG (interferon gamma)
- AKT1 (AKT serine/threonine kinase 1)
- FAS (Fas cell surface death receptor)
- CCL2 (C-C motif chemokine ligand 2)
- HMGCS1 (3-hydroxy-3-methylglutaryl-CoA synthase 1)
- FOSL2 (FOS like 2, AP-1 transcription factor subunit)
- NFKBIA (NFKB inhibitor alpha)
- TGFB1 (transforming growth factor beta 1)
- CREB1 (cAMP responsive element binding protein 1)
- POMC (proopiomelanocortin)
- CCND1 (cyclin D1)
- EIF2AK3 (eukaryotic translation initiation factor 2 alpha kinase 3)
- NGF (nerve growth factor)
- FOSB (FosB proto-oncogene, AP-1 transcription factor subunit)
- IL10 (interleukin 10)
- G6PD (glucose-6-phosphate dehydrogenase)
- NPPA (natriuretic peptide A)
- CLU (clusterin)
- XDH (xanthine dehydrogenase)
- ICAM1 (intercellular adhesion molecule 1)
- S100A9 (S100 calcium binding protein A9)
- CASP2 (caspase 2)
- BNIP3 (BCL2 interacting protein 3)
- GCLC (glutamate-cysteine ligase catalytic subunit)
- DUSP1 (dual specificity phosphatase 1)
- PENK (proenkephalin)
- STAT3 (signal transducer and activator of transcription 3)
- ITGB1 (integrin subunit beta 1)
- PPP2CA (protein phosphatase 2 catalytic subunit alpha)
- HOMER1 (homer scaffold protein 1)
- CXCL8 (C-X-C motif chemokine ligand 8)
- BCL2L11 (BCL2 like 11)
- IGF1 (insulin like growth factor 1)
- CCL3 (C-C motif chemokine ligand 3)
- NPY (neuropeptide Y)
- DRD1 (dopamine receptor D1)
- NUPR1 (nuclear protein 1, transcriptional regulator)
- MMP2 (matrix metallopeptidase 2)
- IL12A (interleukin 12A)
- BDNF (brain derived neurotrophic factor)
- INS (insulin)
- GSR (glutathione-disulfide reductase)
- MAPK8 (mitogen-activated protein kinase 8)
